# paramyotonia congenita of Von Eulenburg

Organism: Homo sapiens
Source: Alliance of Genome Resources disease annotations
Evidence codes: IAGP association of genotype and phenotype

A neuromuscular disease characterized by onset in infancy or early childhood of bouts of myotonia and muscle weakness that are increased by cold exposure that has material basis in heterozygous mutation in the SCN4A gene on chromosome 17q23.3.

Associated genes (1):
- SCN4A (sodium voltage-gated channel alpha subunit 4): implicated, IAGP

Identifier: DOID:0111538
Synonyms: Eulenburg disease; myotonia congenita intermittens; paralysis periodica paramyotonica; PARAMYOTONIA CONGENITA; PMC; Von Eulenburg paramyotonia congenita
Parent terms: is a autosomal dominant disease; is a myotonic disease
